GO term: alpha-(1->6)-fucosyltransferase activity
Species: Bos taurus
Database: Gene Ontology annotations
Description: Catalysis of the transfer of an L-fucosyl group from GDP-beta-L-fucose to an acceptor molecule to form an alpha-(1->6) linkage.
Identifier: GO:0046921
Synonyms: alpha(1,6)-fucosyltransferase activity; alpha-(1,6)-fucosyltransferase activity; alpha-1,6-fucosyltransferase activity
Parent terms: is a fucosyltransferase activity
Child terms with annotated genes: glycoprotein 6-alpha-L-fucosyltransferase activity (1)
Aspect: molecular function
Evidence codes: IBA biological aspect of ancestor; IEA electronic annotation

Genes annotated directly (1):
- FUT8 (fucosyltransferase 8): enables, IBA; IEA
